# cellular response to sorbitol (GO:0072709)

Organism: Homo sapiens
Source: miEAA, GO Annotations indirect mature

microRNAs (27):
hsa-miR-5703 hsa-miR-5010-5p hsa-miR-5685 hsa-miR-6814-5p hsa-miR-3691-5p hsa-miR-6795-5p hsa-miR-4735-3p hsa-miR-4690-3p hsa-miR-4434 hsa-miR-18a-5p hsa-miR-5589-5p hsa-miR-4516 hsa-miR-4534 hsa-miR-8082 hsa-miR-4531 hsa-miR-4731-5p hsa-miR-4761-5p hsa-miR-6778-3p hsa-miR-155-5p hsa-miR-18b-5p hsa-miR-4773 hsa-miR-6798-5p hsa-miR-5187-5p hsa-miR-6887-5p hsa-miR-4525
hsa-miR-150-5p hsa-miR-3134
